Organism: Mus musculus
Source: miEAA, GO Annotations indirect mature

microRNAs (17):
- mmu-miR-148a-3p
- mmu-miR-148b-3p
- mmu-miR-152-3p
- mmu-miR-1960
- mmu-miR-19b-3p
- mmu-miR-301b-3p
- mmu-miR-3097-3p
- mmu-miR-3473c
- mmu-miR-3473d
- mmu-miR-466f-3p
- mmu-miR-466g
- mmu-miR-466q
- mmu-miR-467f
- mmu-miR-669c-3p
- mmu-miR-674-5p
- mmu-miR-717
- mmu-miR-7b-5p

microRNA set: detection of bacterium (GO:0016045)
